Organism: Rattus norvegicus
Source: Gene Ontology annotations
Aspect: cellular component
Evidence codes: IDA direct assay; IEA electronic annotation; ISO sequence orthology; ISS sequence or structural similarity

Genes annotated directly (5):
- Cacng7 (calcium voltage-gated channel auxiliary subunit gamma 7): located in, IDA PMID:23751177
- Lrrc4b (leucine rich repeat containing 4B): located in, IEA; ISO
- Bin1 (bridging integrator 1): located in, IDA PMID:9348539
- Cacng2 (calcium voltage-gated channel auxiliary subunit gamma 2): located in, IDA PMID:23751177
- Dab2ip (DAB2 interacting protein): located in, ISS; ISO

Genes annotated directly: located in, ISO (4):
- Syde1 (synapse defective Rho GTPase activating protein 1)
- Nfib (nuclear factor I/B)
- Slc17a7 (solute carrier family 17 member 7)
- Dlg4 (discs large MAGUK scaffold protein 4)

GO term: cerebellar mossy fiber
An axon arising from cerebellar projecting cells in the cochlea, vestibular nuclei, spinal cord, reticular formation, cerebellar nuclei and basilar pontine nuclei. Mossy fibers enter through all three cerebellar peduncles and send collaterals to the deep cerebellar nuclei, then branch in the white matter and terminate in the granule cell layer. Through this branching, a given mossy fiber can innervate several folia. Mossy fibers synapse on granule cells. The synaptic contacts are made at enlargements along the length of the mossy fiber called mossy fiber rosettes. The enlargements of the rosettes give the axons a mossy-looking appearance in Golgi stained preparations.
Identifier: GO:0044300
Synonyms: cerebellar mossy fibre
Parent terms: is a axon
